Organism: Homo sapiens
Source: Harmonizome dataset Reactome Pathways 2014
Set type: pathway

Genes (121):
B3GNT2, UST, EXT1, CSGALNACT1, CD44, HYAL1, CHST1, HAS2, HS3ST3B1, PAPSS1, B3GAT2, GLB1, SDC2, B4GALT1, CHSY1, IDS, ST3GAL6, B4GALT6, SGSH, CHST6, B3GNT7, HS3ST4, STAB2, CHST9, B3GNT3,
ST3GAL1, PRELP, SDC4, B4GALT5, NCAN, CHST7, IDUA, B3GNT4, B4GALT7, VCAN, ARSB, HS3ST2, CHP1, GPC1, CHST3, B4GALT3, LYVE1, DCN, HEXB, KERA, B4GALT2, CHST5, HS6ST2, HS2ST1, BCAN,
ABCC5, SLC35D2, GLCE, HS3ST1, HEXA, CSPG4, B3GALT6, CHSY3, CHST15, SLC26A1, HS6ST3, LUM, ST3GAL4, DSEL, B3GAT1, HS6ST1, GXYLT2, AGRN, B4GALT4, BGN, ST3GAL3, CHPF2, HS3ST3A1, SDC1, SLC35B2,
HS3ST6, CHST13, HAS1, GUSB, SDC3, FMOD, B3GAT3, NDST1, NDST2, CHST14, EXT2, HPSE2, SLC9A1, B3GNT1, HS3ST5, NDST4, GNS, CSPG5, GLB1L, SLC26A2, SLC35B3, HPSE, GPC3, GPC4, ST3GAL2,
CSGALNACT2, HAS3, CHPF, HYAL2, CHST11, NDST3, PAPSS2, HMMR, GPC2, OGN, CHST2, GXYLT1, CHST12, NAGLU, DSE, HSPG2, GPC5, ACAN, HYAL3, OMD, GPC6

Gene list: Defective SLC26A2 causes chondrodysplasias
